Gene list: eosinophil fate commitment
Species: Homo sapiens
Database: Harmonizome dataset GO Biological Process Annotations 2023
Description: The process in which the developmental fate of a cell becomes restricted such that it will develop into a eosinophil cell. A eosinophil is any of the immature or mature forms of a granular leukocyte with a nucleus that usually has two lobes connected by one or more slender threads of chromatin, and cytoplasm containing coarse, round granules that are uniform in size and which can be stained by the dye eosin. (Gene Ontology, GO_0035854)
Link: http://amigo.geneontology.org/amigo/term/GO_0035854
Set type: biological process
Association: gene-biological process associations from curated gene annotations
Measurement: association by literature curation

Genes (2):
- GATA1 (GATA binding protein 1)
- GATA2 (GATA binding protein 2)
